Human papillomavirus type 166 E2 (gene: E2)
Homo sapiens, Enrichr library Virus-Host PPI P-HIPSTer 2020

Set type: human proteins that interact, or are predicted to interact, with a virus or viral protein
Resource: http://phipster.org/

Genes (47):
- TRIB3 (tribbles pseudokinase 3)
- STAT3 (signal transducer and activator of transcription 3)
- BRD4 (bromodomain containing 4)
- FASLG (Fas ligand)
- VCP (valosin containing protein)
- YWHAZ (tyrosine 3-monooxygenase/tryptophan 5-monooxygenase activation protein zeta)
- STAT1 (signal transducer and activator of transcription 1)
- BRCA1 (BRCA1 DNA repair associated)
- MDM2 (MDM2 proto-oncogene)
- GRB2 (growth factor receptor bound protein 2)
- EVL (Enah/Vasp-like)
- APP (amyloid beta precursor protein)
- LRRK2 (leucine rich repeat kinase 2)
- LILRB1 (leukocyte immunoglobulin like receptor B1)
- PFAS (phosphoribosylformylglycinamidine synthase)
- PDE4D (phosphodiesterase 4D)
- HSP90AA1 (heat shock protein 90 alpha family class A member 1)
- CD8A (CD8 subunit alpha)
- YWHAB (tyrosine 3-monooxygenase/tryptophan 5-monooxygenase activation protein beta)
- DIAPH1 (diaphanous related formin 1)
- YWHAH (tyrosine 3-monooxygenase/tryptophan 5-monooxygenase activation protein eta)
- ENAH (ENAH actin regulator)
- ARHGEF11 (Rho guanine nucleotide exchange factor 11)
- BAG3 (BAG cochaperone 3)
- FMNL1 (formin like 1)
- CDK2 (cyclin dependent kinase 2)
- SFN (stratifin)
- YWHAG (tyrosine 3-monooxygenase/tryptophan 5-monooxygenase activation protein gamma)
- EZR (ezrin)
- CTNNB1 (catenin beta 1)
- SUMO2 (small ubiquitin like modifier 2)
- ARHGEF4 (Rho guanine nucleotide exchange factor 4)
- YWHAQ (tyrosine 3-monooxygenase/tryptophan 5-monooxygenase activation protein theta)
- SRPK2 (SRSF protein kinase 2)
- DAAM1 (dishevelled associated activator of morphogenesis 1)
- YWHAE (tyrosine 3-monooxygenase/tryptophan 5-monooxygenase activation protein epsilon)
- KIR3DS1 (killer cell immunoglobulin like receptor, three Ig domains and short cytoplasmic tail 1)
- ATM (ATM serine/threonine kinase)
- LILRB2 (leukocyte immunoglobulin like receptor B2)
- BRDT (bromodomain testis associated)
- FN1 (fibronectin 1)
- VCAM1 (vascular cell adhesion molecule 1)
- YLPM1 (YLP motif containing 1)
- SRC (SRC proto-oncogene, non-receptor tyrosine kinase)
- CSNK2A1 (casein kinase 2 alpha 1)
- GSK3B (glycogen synthase kinase 3 beta)
- WASF1 (WASP family member 1)
